# slug development involved in sorocarp development

Organism: Dictyostelium discoideum
Source: Gene Ontology annotations
Aspect: biological process
Evidence codes: HMP high-throughput mutant phenotype; IDA direct assay; IEP expression pattern; IMP mutant phenotype

The process whose specific outcome is the progression of the slug over time, from its formation to the mature structure. Slug development begins when the aggregate rises upwards to form a finger-shaped structure and ends when culmination begins. Slug development begins after aggregation and ends before culmination in sorocarp development.

Genes annotated directly (28):
- 2C (coiled-coil family protein): involved in, IEP PMID:2161991
- 7E (coiled-coil family protein): involved in, IEP PMID:2161991
- abcC9 (ABC transporter C family protein): acts upstream of or within, HMP PMID:17659086
- abpC (actin binding protein): involved in, IDA PMID:19763959
- atg9 (autophagy protein 9): acts upstream of or within, IMP PMID:20070309
- cap (cyclase associated protein): involved in, IDA PMID:19763959
- cotB (spore coat protein SP70): acts upstream of or within, IEP PMID:25887420
- DDB_G0272632 (hypothetical protein): acts upstream of or within, IMP PMID:33909675
- DDB_G0274081 (hypothetical protein): acts upstream of or within, IMP PMID:33909675
- DDB_G0275747 (hypothetical protein): acts upstream of or within, HMP PMID:17659086
- DDB_G0290835 (hypothetical protein): acts upstream of or within, HMP PMID:17659086
- dimB (hypothetical protein): acts upstream of or within, IMP (part of DDANAT:0000008) PMID:16396914
- erkA (ERK subfamily protein kinase): acts upstream of or within, IMP PMID:7935416
- erkB (ERK subfamily protein kinase): involved in, IDA PMID:19763959
- expl3 (expansin-like protein): acts upstream of or within, IMP PMID:25932374
- fip-1 (filament-interacting protein): involved in, IDA PMID:19763959
- fip-2 (filament-interacting protein): involved in, IDA PMID:19763959
- gnrA (gelsolin-related protein): involved in, IDA PMID:19763959
- grlJ (G-protein-coupled receptor family 3 protein 9): acts upstream of or within, IMP PMID:17501984
- hbx4 (homeodomain containing protein): acts upstream of or within, IMP PMID:21536038
- migA (BTB/POZ domain-containing protein): acts upstream of or within, IMP PMID:9307972
- paxB (hypothetical protein): acts upstream of or within, IMP PMID:16155255
- pdiA (cAMP phosphodiesterase inhibitor): acts upstream of or within, IMP PMID:7851634
- pdsA (cAMP phosphodiesterase): acts upstream of or within, IMP PMID:7851634
- pkbA (AKT family protein kinase): involved in, IDA PMID:19763959
- pspA (cell surface glycoprotein PsA precursor): involved in, IEP (part of DDANAT:0000033) PMID:25887420
- sglA (S1P lyase): involved in, IMP PMID:11566853
- vilA (hypothetical protein): involved in, IDA PMID:19763959

Identifier: GO:0031153
Synonyms: pseudoplasmodium biosynthesis; pseudoplasmodium formation; slug development during fruiting body development
Parent terms: is a socially cooperative development; part of sorocarp development
